# Tyrosinemia

Organism: Homo sapiens
Source: Enrichr library Jensen DISEASES
Set type: genes associated with a disease
Resource: http://diseases.jensenlab.org/

Genes (11):
- ACADVL (acyl-CoA dehydrogenase very long chain)
- AFP (alpha fetoprotein)
- ALAD (aminolevulinate dehydratase)
- ALDOB (aldolase, fructose-bisphosphate B)
- FAH (fumarylacetoacetate hydrolase)
- GSTZ1 (glutathione S-transferase zeta 1)
- HGD (homogentisate 1,2-dioxygenase)
- HPD (4-hydroxyphenylpyruvate dioxygenase)
- PCBD1 (pterin-4 alpha-carbinolamine dehydratase 1)
- SLC25A13 (solute carrier family 25 member 13)
- SPTA1 (spectrin alpha, erythrocytic 1)
